Gene group: Rab gtpases (RAB)
Species: Drosophila melanogaster
Database: FlyBase gene groups
Identifier: FBgg0000319
Parent terms: subgroup of Ras gtpase superfamily (RAS-SF)

Members (33):
- Rab18 (Rab18)
- Rab11 (Rab11)
- Rab19 (Rab19)
- Rab3 (Rab3)
- Rab39 (Rab39)
- Rab27 (Rab27)
- RabX1 (RabX1)
- Rab23 (Rab23)
- Rab9Fb (Rab at 9Fb)
- Rab30 (Rab30)
- Rab40 (Rab40)
- Rab10 (Rab10)
- Rab9D (Rab at 9D)
- RabX6 (RabX6)
- Rab8 (Rab8)
- Rab7 (Rab7)
- RabX4 (RabX4)
- Rab5 (Rab5)
- Rab1 (Rab1)
- RabX5 (RabX5)
- Rab32 (Rab32)
- Rab9Fa (Rab at 9Fa)
- Rab9Db (Rab at 9Db)
- Rab2 (Rab2)
- Rab35 (Rab35)
- Rab6 (Rab6)
- RabX2 (RabX2)
- Rab21 (Rab21)
- Rab4 (Rab4)
- Rab9 (Rab9)
- Rab14 (Rab14)
- Rab9E (Rab at 9E)
- Rab26 (Rab26)
